# Metastatic osteosarcoma

Organism: Homo sapiens
Source: Enrichr library DisGeNET
Set type: genes associated with a disease
Resource: https://www.disgenet.org

Genes (25):
- AREG (amphiregulin)
- CCN1 (cellular communication network factor 1)
- CD274 (CD274 molecule)
- CD44 (CD44 molecule (IN blood group))
- COPS3 (COP9 signalosome subunit 3)
- DHFR (dihydrofolate reductase)
- EDN1 (endothelin 1)
- EGFR (epidermal growth factor receptor)
- ERBB2 (erb-b2 receptor tyrosine kinase 2)
- EZR (ezrin)
- FBXW11 (F-box and WD repeat domain containing 11)
- MDM2 (MDM2 proto-oncogene)
- MET (MET proto-oncogene, receptor tyrosine kinase)
- MIR144 (microRNA 144)
- MIR193A (microRNA 193a)
- MIR491 (microRNA 491)
- MMP2 (matrix metallopeptidase 2)
- MMP9 (matrix metallopeptidase 9)
- RAB27B (RAB27B, member RAS oncogene family)
- SLC19A1 (solute carrier family 19 member 1)
- SRR (serine racemase)
- TBX5 (T-box transcription factor 5)
- TNC (tenascin C)
- TP53 (tumor protein p53)
- VWF (von Willebrand factor)
